# ZNF417 (zinc finger protein 417)

Organism: Homo sapiens
Source: ChEA3 tissue library, skin
Content: genes co-expressed with the factor in samples of this tissue

Co-expressed genes (300):
ZNF587, CTD-2554C21.2, ZNF814, FAM106A, ULK4, ALMS1, RP11-252A24.2, REDIC1, ZNF200, CCDC180, VMP1, CCDC30, DOC2A, EGFEM1P, NRDE2, AGO3, OR51K1P, DNAH1, PCDHA9, ENOSF1, SREK1, KLHL6, ZNF638, BCAS3, MDM4,
ZNF549, RP11-9J18.1, RGPD5, ZNF8, GOLGA2P5, ARHGAP11B, ZNF594, CYB5R4, PIK3C3, FRG1HP, ZNF788P, RAPGEF6, RSRP1, DYNC2H1, ZBTB37, RP11-124L9.2, KCNN3, ACSF3, RP11-484L7.2, NKTR, ZNF562, GADL1, COA1, CPLANE1, RP11-428G5.6,
AP000347.2, AC073333.1, CTD-2311M21.2, SERPINA10, PARGP1, TIGD1, BIRC6, DNHD1, RPL32P3, ZNF141, MTO1, TTC21B, ZNF780B, SMAD2, DMTF1, INTS6, ALG11, AC008072.1, TUT4, ELMO1, COG8, DENND4A, ERVW-1, CHST12, DNAH2,
GALR1, UNC80, NAIP, SHROOM4, PCDHA10, FAM227A, TVP23C, ZNF207, ATRX, RP11-2I17.1, ZNF490, AGBL2, CAPS, NBEA, ZNF844, ZNF891, ZBED6, AP3B2, IRAK1BP1, TRIM52, FBXL2, EIF4A2P4, DNAAF1, CCDC125, STAG3L5P,
CCDC90B, KMT2A, GUSBP2, CFAP74, ZNF776, ZNF789, POLR2J2, HEMK1, NIBAN3, RPS3AP47, ASH1L, RGPD1, TASL, OR2D2, DPY19L3, GYG2P1, RTL1, LINC00680, RPL7P32, NEGR1, MAGIX, SCAND2P, KMT2C, KIAA2012, RP13-492C18.1,
OLA1P3, C12orf76, TRIM66, SLC24A2, HELZ, TIAM2, CDY6P, RP11-453N18.1, CFAP221, KANSL1L, CFAP206, ZNF670-ZNF695, RP11-419L9.1, WDR17, STK33, KCNB1, TOR1AIP2, FAM47E, BOD1L1, HSP90AB3P, RYKP1, CCDC162P, RICTOR, SUCLG2P4, SLC2A5,
PHC3, DNAH9, SPDYE16, CCDC57, CYP2B7P, LRCH3, LINC01347, OPRD1, ERCC6L2, DPPA3P3, RBM28, THADA, USP49, SIGLEC8, PATE4, GOLGA2P11, NF1, PRR3, ATM, ZNF442, EFCAB12, MPV17L, DCAF16, ORC6, TNRC6B,
H4C16, ZNF621, USP34, PRDX3P4, C8orf34, PXYLP1, DDX50P1, CC2D2A, RILPL1, BPTF, ZNF160, PPP1R9A, LRRC18, RP4-735N21.1, AL023806.1, AFG2A, CHD9, ANK3, ZNF506, ZNF253, HELB, MARCKSL1P2, UGGT2, DPY19L2P2, RP11-358L22.2,
DNAI4, RPL31P53, KDM5A, MGA, C4BPB, TTC34, TRMT44, PIAS2, AKAP9, SPEF2, F2RL3, EDRF1, CTCFL, AC114812.9, CYCSP38, APOL4, RDH16, RPL3P6, ZNF557, CFAP210, ART3, PDZD9, USP8, MON2, RP11-129G17.2,
HNRNPA1P54, TCP11X2, MPDZ, MBD5, RABGGTB, C16orf89, SLC14A2, ZDHHC20P3, LRRC36, SPATA31C1, HMGB1P23, HERC2P9, MYL12BP1, CDH8, IPO5P1, PHIP, FBXL20, DNAJB13, SSTR2, H2BP1, ZNF551, ACOT11, RP11-434C1.6, DSCAML1, CCDC148,
RNFT1P2, TRPM3, POLR2J3, ANXA13, TOGARAM1, ANKRD36B, SCAF11, ARHGAP28, RP11-366L18.1, PHF3, ZNF736, RP13-146A14.1, STARD9, RP5-1092L12.2, RBM39, SLAMF6, RP11-550I15.1, ZNF445, THAP6, SYNE1, MYCBPAP, NANOGP4, UQCRFS1P3, SMYD4, RBM5,
ANKRD36, RP11-216N14.7, CCNH, HERC2P5, SPIB, RP3-382I10.2, OR7E37P, OGT, RP11-1023L17.1, PPIP5K2, POU5F2, MTCO1P21, HERC2P8, NOTCH2NLA, NUGGC, TTC14, TXNL1P1, POTEH, DYDC2, OR5P1P, PRELID3BP5, BMS1P2, WDR73, GATAD1, SKIC3
